N-acetyltransferase activity
Rattus norvegicus, Gene Ontology annotations

Catalysis of the transfer of an acetyl group to a nitrogen atom on the acceptor molecule.

Identifier: GO:0008080
Parent terms: is a acetyltransferase activity
Child terms with annotated genes: aralkylamine N-acetyltransferase activity (1); arylamine N-acetyltransferase activity (4); diamine N-acetyltransferase activity (3); glucosamine 6-phosphate N-acetyltransferase activity (2); heparan-alpha-glucosaminide N-acetyltransferase activity (1); protein N-acetyltransferase activity (54); tRNA cytidine N4-acetyltransferase activity (1); mRNA cytidine N-acetyltransferase activity (1); 18S rRNA cytidine N-acetyltransferase activity (1)
Aspect: molecular function
Evidence codes: IBA biological aspect of ancestor; IDA direct assay; IEA electronic annotation; ISO sequence orthology; NAS non-traceable author statement; TAS traceable author statement

Genes annotated directly (13):
- Naa10 (N(alpha)-acetyltransferase 10, NatA catalytic subunit): enables, IEA; ISO
- Naa80 (N(alpha)-acetyltransferase 80, NatH catalytic subunit): enables, IEA; ISO
- Nat10 (N-acetyltransferase 10): enables, IEA; ISO
- Nat2 (N-acetyltransferase 2): enables, TAS PMID:10815700; IDA PMID:16192314
- Nat8 (N-acetyltransferase 8): enables, NAS PMID:11397015; IEA; IBA
- Nat8b (N-acetyltransferase 8B): enables, NAS PMID:11397015; IEA; IBA
- Nat8f1 (N-acetyltransferase 8 (GCN5-related) family member 1): enables, NAS PMID:11397015; IEA; IBA
- Nat8f2 (N-acetyltransferase 8 (GCN5-related) family member 2): enables, IEA; IBA
- Nat8f3 (N-acetyltransferase 8 (GCN5-related) family member 3): enables, NAS PMID:11397015; IEA; IBA
- Nat8f4 (N-acetyltransferase 8 (GCN5-related) family member 4): enables, IEA; IBA
- Nat8f5 (N-acetyltransferase 8 (GCN5-related) family member 5): enables, NAS PMID:11397015; IEA; IBA
- Nat8l (N-acetyltransferase 8-like): enables, IEA; IBA
- Sat1 (spermidine/spermine N1-acetyl transferase 1): enables, IDA PMID:11172929; IDA PMID:15541750; ISO

Genes annotated directly: enables, ISO (5):
- Smarce1 (SWI/SNF related BAF chromatin remodeling complex subunit E1)
- Kat2a (lysine acetyltransferase 2A)
- Sat2 (spermidine/spermine N1-acetyltransferase family member 2)
- Esco1 (establishment of sister chromatid cohesion N-acetyltransferase 1)
- Naa15 (N(alpha)-acetyltransferase 15, NatA auxiliary subunit)

Genes annotated directly: enables, IEA (5):
Aanat Naa11 Naa12 Nat9 Txnl4a

Further genes annotated to more specific terms (49):
Hgsnat Taf10 Jade2 Kat7 Kat6a Crebbp Nat3 Kat14 Mettl8 Bloc1s1 Brpf3 Jade1 Taf9 Nat1 Gnpnat1 Med24 Gtf2b Taf1 Naa50 Kat5 Brpf1 Oga Naa30 Clock Ep300
Hat1 Kat2b Mcm3ap Meaf6 Satl1 Brd1 Naa20 Esco2 Kat6b Gnpnat1-ps1 Ncoa3 Ncoa1 Kat8 Tada2a Abhd14b Ing4 Phf10 Gtf3c4 Naa40 Atat1 Ing3 Atf2 Naa60 Usp22
